Organism: Drosophila melanogaster
Source: Alliance of Genome Resources disease annotations
Evidence codes: IEA electronic annotation

Associated genes (2):
- LBR (Lamin B receptor): implicated via orthology, IEA based on DHCR7 (Hsa), Dhcr7 (Mmu), dhcr7 (Dre)
- toy (twin of eyeless): marker via orthology, IEA based on Pax6 (Rno)

Disease: Smith-Lemli-Opitz syndrome
An autosomal recessive disorder of CHOLESTEROL metabolism. It is caused by a deficiency of 7-dehydrocholesterol reductase, the enzyme that converts 7-dehydrocholesterol to cholesterol, leading to an abnormally low plasma cholesterol. This syndrome is characterized by multiple CONGENITAL ABNORMALITIES, growth deficiency, and INTELLECTUAL DISABILITY.
Identifier: DOID:14692
Synonyms: 7-Dehydrocholesterol Reductase Deficiency; DHCR7-RELATED CONDITION; Hyperotosis Corticalis Generalisata Familiaris; Lethal Acrodysgenital Syndrome; Polydactyly, Sex Reversal, Renal Hypoplasia, And Unilobar Lung; RSH SLO Syndrome
Parent terms: is a steroid inherited metabolic disorder; is a syndrome; is a lipid metabolism disorder; is a Dyslipidemias; is a Multiple Abnormalities
